GABRB1
Homo sapiens, miEAA, NPInter mature

microRNAs (22):
hsa-miR-103a-2-5p hsa-miR-107 hsa-miR-1271-5p hsa-miR-129-2-3p hsa-miR-148a-3p hsa-miR-148b-3p hsa-miR-152-3p hsa-miR-15a-3p hsa-miR-15b-3p hsa-miR-16-1-3p hsa-miR-182-3p hsa-miR-1911-3p hsa-miR-195-3p hsa-miR-338-3p hsa-miR-424-3p hsa-miR-4458 hsa-miR-4500 hsa-miR-493-3p hsa-miR-497-3p hsa-miR-885-3p hsa-miR-96-3p hsa-miR-98-5p
